# Autosomal dominant Charcot-Marie-Tooth disease type 2Q

Organism: Homo sapiens
Source: Orphanet rare diseases and associated genes

A rare subtype of autosomal dominant Charcot-Marie-Tooth disease type 2, characterized by adolescent to adulthood-onset of symmetrical, slowly progressive distal muscle weakness and atrophy (with a predominant weakness of the distal lower limbs) associated with reduced or absent deep tendon reflexes, pes cavus and mild to moderated deep sensory impairment.

Associated genes (1):
- DHTKD1 (dehydrogenase E1 and transketolase domain containing 1): disease-causing germline mutation(s) (loss of function), PMID:23141294

Identifier: ORPHA:329258
Parent terms: is a Autosomal dominant Charcot-Marie-Tooth disease type 2
